microRNA set: CHD3
Species: Homo sapiens
Database: miEAA, NPInter mature

microRNAs (12):
- hsa-miR-1225-3p
- hsa-miR-1226-3p
- hsa-miR-1260a
- hsa-miR-1260b
- hsa-miR-1264
- hsa-miR-16-1-3p
- hsa-miR-3126-3p
- hsa-miR-3132
- hsa-miR-3180-3p
- hsa-miR-409-3p
- hsa-miR-532-3p
- hsa-miR-630
